Transcription factor: FOXD4L5 (forkhead box D4 like 5)
Species: Homo sapiens
Database: ChEA3 tissue library, osteoblast
Content: genes co-expressed with the factor in samples of this tissue

Co-expressed genes (300):
CHPT1, VAMP4, FLRT2, KLHDC1, SLC35A1, PLAG1, KBTBD7, EIF4A2, LMBRD1, PLEKHA1, MMAA, FGF18, RP11-212D19.5, AMZ2P1, OR9N1P, AC074141.3, RP11-45H22.2, PTH1R, DBT, ARL6, RP11-310H4.6, RGS11, MTND1P14, SGCB, ZFP2,
PPP1R3C, NDFIP1, KIF28P, ZNF84, RNF170, RP11-719C20.1, ZDHHC11, CNTNAP4, SLC5A9, CHD5, INSIG2, PIWIL4, IFNAR1, DPY19L4, SGK2, IL3RA, RBMS1, CTD-2623N2.3, AC026348.1, FGF17, GABPA, TAS2R5, SERPINI1, CCPG1, LAPTM4A,
HECTD2, IGFBP5, ZDHHC14, CDC42P2, KRT86, RP11-54D18.2, OXR1, ZNF302, HTRA3, NAPEPLD, MEGF9, RCBTB2, RP1-139D8.6, SCRN3, TRABD2B, DEGS2, PCDH12, CEP68, AC068279.3, KRT87P, IGDCC4, SERINC1, MYLK4, ADCY2, CHRD,
BMS1P3, TP53TG3D, PJVK, PRMT2, LRRC56, WASL, GGPS1, SSUH2, ZNF10, ITM2B, OMD, ARL6IP5, CCDC39, UBTD2, SYT8, RP11-795F19.5, FYRD1, OR8D2, IL1RAP, AZGP1P2, CFAP70, CAMK1D, RCOR3, RHPN1, IMPG1,
AOC3, NAB1, CD164, OBP2A, GOLGA8J, UBXN4, ZNF181, HERC2P4, TRIQK, OR10D1P, AC132008.1, NPNT, SENP7, PTCD2P2, IGF1R, RNF103, FBXW12, SAXO4, PLPP1, PGAP1, CCDC121, ZSCAN21, SLC35A5, BIVM, SLC9D1,
OVGP1, ZFP90, DISP1, ALDH3A2, GPX8, GPR37, ST6GALNAC2, DMTF1, ZNF677, ARHGEF37, OR8G2P, NPIPB6, REEP5, CASP12, GAL3ST2, RPLP0P1, HEMK2, TFAMP1, RP11-33O4.2, METTL14, DOK6, TMOD3, ELOCP29, TCP10L, SESN3,
INSRR, ODR4, ABCA3, KLF4, DCAF10, TTC17, OR8Q1P, CTC-461H2.2, CYP46A4P, GS1-541M1.2, OR8D1, RP11-775E10.1, RP11-89C3.2, SLC12A1, ARHGAP21, ZNF204P, BTBD16, BTC, FBN1, PCDHB15, RNF130, NTRK1, RP4-816N1.8, ZNF397, OR9A4,
RP11-96C23.11, CATSPERE, TCEA1, RP11-339B21.8, ATP1B1, WNT9A, FOXC1, CEP126, BCAP29, SLC47A2, TEX21P, GS1-388B5.1, MBP, RP11-222O23.1, AP000343.1, JAKMIP3, MDFIC, MLXIPL, FGF9, PPM1A, RTN3, FPGT, GPC3, FGFBP2, CTD-3141N22.1,
ARMCX3, RP11-213G2.3, RRM2B, TMEM106B, AMACR, RP11-73B2.6, PTH, ZNF577, HTRA1, POLR2CP1, RP11-17M15.2, FAM8A1, NANOS1, HAUS1P1, SLC44A2, ATG4C, PDE8B, NEK1, PANX3, C6orf89, AC004941.5, ZFYVE21, ZMAT1, RP11-49C9.2, KLF3,
ASPRV1, SYPL1, ZNF404, CSTP2, SIX1, FMOD, SH3YL1, MPPE1, LRRC37BP1, RP11-30L15.4, FAM117B, TM9SF2, APBB3, FAM13C, RP11-46B11.2, CD58, SLC23A3, ATP6AP2, CYP27C1, DIXDC1, SPPL2A, TPD52L1, VWA5A, RPS21P4, PRELP,
RAD17, XPOT, GAB1, SLITRK6, LEPROT, ZMAT3, KDSR, PIK3C2B, SLC25A36, PSAT1, TMEM167B, PRDM11, COL11A2, ARHGAP5, SLC1A7, TP53TG3C, LRP11, RP11-114H24.2, IFT80, ECM2, TRPA1, CBLL2, TUBBP6, ECRG4, SAP30L,
NAALADL2, RP11-435I3.1, TMEM184A, MFAP4, RBMXP4, MFSD8, CARF, GUCY1A1, DUSP22, IQSEC1, KRT8P26, KLHL13, ABCB6, LDLRAD4, GTF2A1L, HGSNAT, PREPL, ATF6, AKAP10, BMI1, TXNIP, AOC2, MTERF2, ZSCAN26, ZNF248
